Organism: Homo sapiens
Source: Gene Ontology annotations
Aspect: biological process
Evidence codes: IDA direct assay; IMP mutant phenotype

Genes annotated directly (3):
- AGER (advanced glycosylation end-product specific receptor): involved in, IMP PMID:15944249
- HMGB1 (high mobility group box 1): involved in, IMP PMID:15944249
- LGALS9 (galectin 9): involved in, IMP PMID:16116184

Shown not to apply (2):
- LGALS1 (galectin 1): involved in, IDA PMID:16116184
- LGALS3 (galectin 3): involved in, IDA PMID:16116184

GO term: positive regulation of dendritic cell differentiation
Any process that activates or increases the frequency, rate or extent of dendritic cell differentiation.
Identifier: GO:2001200
Parent terms: is a positive regulation of leukocyte differentiation; is a regulation of dendritic cell differentiation
Regulates: positively regulates dendritic cell differentiation
